Organism: Homo sapiens
Source: miEAA, NPInter mature

microRNAs (19):
- hsa-miR-1227-3p
- hsa-miR-216a-3p
- hsa-miR-340-3p
- hsa-miR-920
- hsa-miR-4322
- hsa-miR-340-5p
- hsa-miR-4265
- hsa-miR-5590-3p
- hsa-miR-127-5p
- hsa-miR-665
- hsa-miR-186-3p
- hsa-miR-142-3p
- hsa-miR-501-3p
- hsa-miR-663b
- hsa-miR-1972
- hsa-miR-9-5p
- hsa-miR-30b-3p
- hsa-miR-485-3p
- hsa-miR-1229-3p

microRNA set: POLR2D
